Organism: Homo sapiens
Source: Enrichr library ENCODE TF ChIP-seq 2015 (part 1 of 2)
Set type: target genes near binding peaks of a transcription factor in ChIP experiments
Resource: http://genome.ucsc.edu/ENCODE/downloads.html

Genes (3633):
CLPP, CCT6A3P, RARB, MRM3, CHD4, LZTR1, HERPUD2, PRC1, U2AF1L4, ANKHD1, ZNF76, INPPL1, SLC17A5, REPIN1, G3BP1, SLC35E1, PLAUR, FEZF1, NOTCH2NLA, PCM1, GSEC, SHISA4, CUTC, CPNE8, FKBP15,
PSMA2, RASSF8, NSL1, PCTP, LOC375190, PPP2R1B, UCHL1, GPHA2, KRABD3, SEC14L5, CCDC22, IFIT1, GATA6, GALT, DKK1, CEP192, SELENOP, BLOC1S6, DPP8, NDUFA13, ANAPC11, RBM17, DNM3, DNAJB4, BSDC1,
LSM1, NRP1, ABHD17C, ZNF345, MFN1, TM7SF2, TIMP3, TEX9, CCDC57, SOCS3, AGFG2, CAPN6, LOC100526771, LOC100289511, GRHL2, DYNLL1, SEC61G, LOC645431, MCM5, RAX, SPTB, UBE2F, APOM, COPS8, TMEM237,
MAGEL2, TTPAL, CTTNBP2NL, NID1, DTX3L, TSHZ2, LOC100505715, RSPO2, ZBTB45, ATG13, GLO1, ALG3, LOC100287042, INTS15, NINL, KCNF1, MRPL18, PLAC9, ARFIP1, NUP188, ECI2, RBSN, GAS7, AQP3, CPXM1,
KLF8, ANXA3, KCTD5, TMEM38B, USP24, RALA, DNPH1, TFG, TMEM215, VBP1, RBBP4, ACOT6, TMEM41A, ZNF292, PTGFR, ZSWIM4, TIMM22, MDGA1, MIR4277, TRAPPC12, H2BC8, H2AC20, ZNF341, NT5C, RORA,
RBM14-RBM4, MIEF1, SLC35F3, NOAZFP, ARAP1, LAMA2, CCDC25, SLC26A8, LOC100507421, SLC7A6OS, CCDC85A, PLPP6, TMEM72-AS1, SNORD65, AGTR1, MYCBP2, C8orf82, SLC35A5, OPA1, STX18, CAGE1, GCLM, KCTD16, MICU3, INAFM1,
ATP6V1D, RIC8A, BICRA, PEX5L, LINC01547, ARAP2, KIAA0319, DBNDD2, GPATCH2, HTRA2, ACOT1, STEAP1B, IQCN, OTUD1, NR3C1, USP10, CERCAM, INO80E, CEP135, NDUFAB1, MLST8, GNB1L, TXN2, PIGH, ZDHHC15,
CDK1, RICTOR, PPP6R2, SNORD2, PTGDS, HTR1B, LAMB2, ZNF793, COMMD10, METTL21A, RPL4, ZCCHC3, SCARB2, NAGPA, SLC25A32, FLNB, LURAP1, CYP27A1, POP5, ORMDL1, SAMM50, TGFBR2, NFKBIA, KLHDC4, CFAP68,
LOC647979, RGS22, GTF2H3, OCLN, RRP7A, CMKLR2, CDK13, ST7-OT4, MAMDC2, LYST, RHBG, SMOX, RNF169, NDUFS3, LOC728613, RILP, NPC1, ZCCHC12, MRPS17, LINC00472, RASA1, SV2C, BMP2, SNORD33, CHCHD10,
SPPL2B, TYMS, INPP1, MARF1, BEX3, SRP14, AGK, CTNNB1, ZNF260, TLK2, RNF186, ZNF141, APH1B, POLD1, SPATA17, FAIM, TMPRSS6, NCEH1, BPTF, KNTC1, TNRC18, GSPT2, KCNA3, ALDH5A1, NDUFAF1,
STK16, SUPT4H1, TMEM117, CTPS1, LIN9, ALKAL1, NOL8, CSTF1, APC2, LOC339290, LNPEP, VPS13B, MCOLN2, CDK20, USP5, MRPL47, ENDOG, PPP1R13L, SLC25A45, PEAK1, MON1B, WDR4, EXOSC6, MIR4727, SHC4,
DHX57, SOX9, NOLC1, UFD1, ARPC4-TTLL3, MIR378D2, CLGN, AHR, TOX3, PLOD3, STK32B, ZDBF2, ANKRD40, RASSF4, CENPH, COQ10A, FAN1, FBXO11, H2AC8, ITGA8, LHX9, EEF1DP3, KLHL18, NOP2, METTL16,
MSRB3, LRRN4CL, VWCE, TMEM35B, HSD17B11, ARHGEF11, METTL5, PYGB, GDAP1L1, SV2A, CDCA4, ZNF644, IL10RA, C1QTNF1, APEX2, ABHD14A-ACY1, TCEANC2, BNC2, AOX1, PRDM1, SLC5A6, SPG7, SLC25A17, DNAAF8, ABHD14A,
GEN1, USE1, FAM149B1, E2F6, SRXN1, KCTD17, USF1, CTDSP1, EMC8, INO80C, INTS14, ANKRD18B, TATDN1, CAPRIN1, SNX24, SCAND3, RNF6, RAB11FIP2, ADD3, LOC374443, DBIL5P, WDR26, LOC100287616, LOC401397, AIFM1,
QTRT1, GNB2, FOXL2NB, CHCHD5, SLC4A5, BICC1, H2BC9, EMC10, ABCB10, YBX3, ARL8A, LINC00862, FBXO39, HACD2, LOC100506451, SPAG7, NUDT6, SLC9A7P1, NR2C1, TDP2, TBCK, MAGI1, LOC100507173, TXNRD1, FAM171B,
NOM1, RNF20, HMG20A, LOC100288069, GLMN, FBXL17, PARK7, ARSI, SCRN2, ARPC5, PAX5, MUS81, SMAD5, MPST, CTAGE7P, ADSL, AURKB, RCOR1, LOC202781, HPS5, EFNB2, SNX27, ATPAF1, LOC286190, TMEM164,
THBD, OGG1, BCL7B, MFHAS1, SCML2, RCCD1, KARS1, DNAAF10, ERCC5, RNF138P1, LGMN, NOCT, SLC26A2, SCLY, PSMA5, XPO4, HIRIP3, KRCC1, DYNC1LI2, LRRFIP2, ZNF630, SNORD116-14, DHX32, PKN2, NUDCD3,
ZNF528, H2AC15, MTFR1, MED8, MXI1, ALG5, GET3, IFNLR1, KIAA0319L, MIR3155B, UQCRC2, SUB1, KLHL11, DDX55, C5orf22, GLT8D1, EPHA2, ZCCHC14, DNAJA1, PLS1, CHST13, PAQR9, CIMIP5, NKIRAS2, LRRC34,
PYGO1, BBS5, TMEM183BP, ZNF677, LOC388906, POLR3A, PCDHB15, AGAP2-AS1, MIR615, MRRF, MED1, SDF2L1, ZNF252P-AS1, TASP1, GGA1, SON, COL4A4, TRIM35, CNOT1, TRPC4AP, TMED8, RPL39L, KLF10, CDKN2AIP, HDHD2,
LOC286059, UBN1, UAP1, ZNF264, MXD3, DEPDC5, RRP1, EMBP1, PRPF19, ZNF611, NR1H2, LRATD2, KYAT1, LARP4, PGBD1, HRH2, DELE1, MLF2, ACAA2, WRNIP1, RBBP6, TARBP2, CARMIL3, SERTAD3, AXL,
MCIDAS, IZUMO1, WDR48, LOC80054, LMAN2L, BOC, ANAPC15, EDN1, ARL5C, PANK1, EEA1, MIA3, SLC36A1, EMSY, FAM47E, DNASE1L2, STK32A, MOSPD3, RRN3, PRNP, PSMB4, MAPK1, SLC12A2, PLBD1, SIRT4,
ENTPD7, DENND4B, SLC7A3, TRIM55, MMP14, PRXL2A, INTU, REV3L, TSHR, CACFD1, CLRN1-AS1, DPP9, CHST6, THUMPD3, UNC79, INSRR, RAB4B, SEPHS1, RFK, SNX19, UBAC2, BASP1, CDH22, CD2BP2, ZNF830,
ZDHHC7, ZBED1, CDH17, RALGAPA1, MIR3191, NDUFB11, TMEM203, C1orf210, CA8, TMEM132A, RETSAT, TRAF3IP2-AS1, DSP, ARFIP2, CFAP418, PIH1D1, HBEGF, TRIR, POSTN, TMTC2, RPPH1, SEPTIN8, EIF2B1, SELENBP1, GRIN3A,
KNL1, AMDHD1, KIF20A, ECHDC1, TOMM6, TMEM64, SSU72, KIAA1586, BLM, MRPL58, BICDL1, PRICKLE4, F3, ME3, SYTL4, ADAMTS14, NMNAT1, ORC1, CCDC102A, ZNF24, ZNF765, NSD1, FZD6, POLR3D, CRBN,
NPHS2, BRAT1, ACAN, DISP1, SLC39A1, HNRNPA1L2, NOP56, CHD1, MRPS6, FBXL8, COX20, PDX1, MRPS12, DCLRE1B, PALM2AKAP2, EPHB2, ABR, EPHX1, ANKRD26, PPP1R9A, AAAS, KDM3B, MIR137, THYN1, RNF180,
MTHFSD, NFE2L1, AFG2A, COL1A2, POLR1B, NDUFB8, GBE1, GOLPH3, HAX1, PPM1E, KCTD3, PRMT7, SLC19A2, C17orf75, SLC10A7, PBK, SLC68A1, MIGA1, DIP2B, PAX1, PDK1, SNORD121B, SH2D5, JPH1, CFAP61,
AMDHD2, DDX20, ENTREP1, ANK3, MMP19, ERC1, FMN1, CACNA1A, PAX2, ZBTB14, RWDD3, MYH10, AFG2B, LUZP2, MS4A6A, GABPB1-IT1, SOD2, EMC7, TNRC6A, GGN, PSORS1C2, MIR22, PRR5-ARHGAP8, PROCA1, PCDHGA10,
HASPIN, PSEN1, WASF1, VIRMA, ELOVL7, LBH, COX6C, HAUS8, KCNJ2-AS1, GUSBP4, BRIX1, GLIPR1L1, MYO9A, NUFIP2, PMS2P5, LOC144481, MLLT11, MIR1910, ABHD12B, H2AC25, H2AC11, RFWD3, PDGFB, LRIG1, TARS2,
SAP18, SNORA14B, WDFY3, ZNF212, SUPT6H, WDR1, CORO7, MIR4683, PEAK3, ZC3H12C, PEX1, FPGT, FAM117B, MUC4, C15orf61, TTLL11, DTWD2, NBN, PMS2P4, SLC30A6, MIR4523, ATRX, NEAT1, BORCS7-ASMT, MANSC1,
REXO4, TTPA, C16orf78, IL15, FPGT-TNNI3K, TEX264, MIR203A, YKT6, APBB3, MCRS1, CWC15, BMS1, CLDN7, TPGS1, ATRNL1, AFAP1L2, NAA15, PRLHR, MYOC, AKT1S1, LOC641298, MIR4453, EIF5A2, ZNF154, SNRNP27,
HS2ST1, PMF1-BGLAP, KIRREL3, SPATS2, CCN1, P4HTM, MDM4, TSR1, ATL3, INO80, C6orf62, RAD54L, REEP5, C1RL, ORC3, SLC26A5, ISM1, TMEM35A, UBAC2-AS1, DSTYK, CSGALNACT2, PPARGC1B, MIR320B2, HEXA-AS1, SPP1,
MFSD2B, CAMK4, AK5, MAN2C1, NUP88, MRPL16, OXCT1, ZNF615, ADGRL4, ZNF385B, NEGR1, YIPF6, PIK3R4, PTPN21, ZNF165, PKP3, KDM2B, FASTKD4, TMEM181, PHF6, PGM1, KLC1, KCNN2, ACOX1, MPHOSPH10,
LRRC23, FBXO33, YTHDC2, KANK1, TTI1, RFX4, ANKRD46, DOCK1, RBM43, IL17D, SF3B3, XKR4, PDCD4, MAP3K6, DLG5, RMND5A, COQ5, ARMC5, ZNF18, TMEM74, ZNF580, SFXN2, LOC100507634, PDHB, SNAPC3,
RPL7L1, L3HYPDH, TTLL5, APBB1IP, MGC2752, ILDR1, PRICKLE1, NEMF, METTL2A, LRCH4, OXA1L, KCND2, FSHR, DCP2, CHORDC1, GHITM, APMAP, ATP5MC2, CIAPIN1, ECD, SYNDIG1, SMARCA1, TSPYL2, SMC3, MIB2,
UBE2T, SREBF2, HCG11, ERAP1, NUFIP1, LOC344967, RCOR3, PRMT5, RBM18, LOC100287015, NRM, DYNLRB1, PDXP, SNHG11, MLYCD, ARL15, DLGAP1-AS1, CLIP1, LYN, LOC678655, MKNK2, PSME3IP1, KRIT1, RIOK1, PRR7,
CENPK, FHOD3, REPS1, MIR933, IBTK, CNPY1, SLC6A20, PAXBP1, ST6GAL2, SAMTOR, METAP2, PALS2, MIR181A2HG, EIF2AK4, IPO4, DOCK8, PAGR1, ALKBH8, SLC9A8, TBC1D17, LASP1, FBXO4, RAP2C, RAB2B, PARD6B,
C6orf52, TRMT1L, DCTN5, UFSP2, CRB2, POLR2F, STMN1, SYN3, TPPP3, ELP4, CACNB1, PCCB, RUFY1, MTHFD2L, SLC25A14, PMEL, SGSM3, DIAPH2, EFCAB14, XAB2, SLC38A6, IGFBP4, CCNT2, KLHL23, MAN1A2,
CAVIN2, PCDHGA3, PPRC1, EGLN3, SNRNP48, FARSA, EEF1D, HBM, RPS5, TMEM259, FKBP14, OSR2, KDM5A, PDSS1, ERMAP, UBXN2A, INPP4B, FTL, TMEM183A, CLEC1A, CD83, GIN1, SEC24A, NUSAP1, CDKAL1,
ARID2, AHDC1, CDC25A, TUBD1, RPL32P3, CDO1, TAC1, SLC37A2, TYW2, NFKB1, NDUFB9, LOC100286938, CLDN1, ZNF8, FIRRM, LOC100240735, CTU2, HTT, KMT5C, SNRNP40, ZNF771, SGMS1, MTF1, CHMP1B, PCDHAC1,
SYNRG, ZNF799, MARCHF6, TFIP11, EXOSC2, IMP4, RPAP2, ISG20L2, RNASEK-C17orf49, LOC730102, CCDC171, ZNF709, SLC9A6, BARX2, ABRACL, PRODH, FLT3, TNS2, PHRF1, SYT15, NEDD4L, POLR3G, LCMT1, ENTHD1, TICRR,
SPMIP4, RANBP2, ZNF827, PGS1, TMCC3, ANLN, SPRED1, ANXA11, TMEM169, NBEA, IRS2, KHDC4, AP3B1, RBX1, PTPDC1, EDC4, ADPRS, ZFC3H1, TCTA, CDHR2, NAALAD2, ADI1, PANX1, STIL, EED,
CETN3, SLC39A14, LOC100499194, LAD1, GAL3ST4, HCFC1, RNF4, CCDC180, USP21, PPWD1, ZNF174, TCTN3, FCGRT, BRAP, LOC100506939, SLC7A5P2, RFX5, LOC100288198, MBTD1, PFKM, LOC100287944, LOC100506474, POLR2J3, LOC100506874, COX6A1,
HSPBAP1, NAT10, OPRD1, PI4K2B, SCO1, CTBP2, ZNF843, IDNK, GPX1, LOC100130386, ZNF431, FOXN3, GFER, PAFAH1B3, HNRNPUL1, OLFML2B, ZSCAN9, CERS5, PPP4R3B, DUSP26, NAV1, PSMD5, GMEB1, ABCD2, ZIC3,
ZNHIT1, MPLKIP, WDR62, SNX16, MAPK8IP3, RNF115, DEPP1, MCCC2, VCPIP1, DNAH14, PSTK, NUDT16L1, ABHD13, SLC4A11, TMEM178A, ANKRD54, DYNC1I1, DUSP19, PRKAR1A, MRPL32, VTA1, LOC81691, AUNIP, STRN, OPTC,
C20orf96, BEND7, TRMU, AARS2, MTCL3, ZNF41, DNAH10, NARF, GCFC2, TMEM39A, AADAT, ARF3, PMS2P3, VTI1A, PLAU, ZDHHC22, RITA1, COX15, LOC285074, CYRIB, ABHD14B, NOL9, ERICH1, MIR155HG, MOCS2,
MIR3649, DDX17, IL23A, MIR423, ZNF717, NFKBIZ, RARRES1, BCAT2, PORCN, GALNT17, CFTR, ZBTB26, LRRN3, ZNF697, DDIAS, MDP1, ZFHX4, BLMH, FBXO40, SNORA40, GPN2, ATP6V0C, CABCOCO1, ITPKC, NDUFB10,
DNAJC25-GNG10, ZNF786, PLIN5, CD44, SERGEF, THSD1P1, POLE2, LOC100507266, CEP162, LOC401980, FAM149A, S100A6, POM121C, LRP6, TMEM9B, TADA3, SMIM43, CRYZ, FCHO2, DARS2, EMG1, C8orf48, NDUFV3, LRRC8B, SNX31,
ODAD2, SLC35C1, PLPPR5, MYO18A, KHNYN, LOC100506195, ZNF134, ARHGAP18, HAP1, CHST8, NOP10, UFL1, FNDC11, ZNF350, KDF1, SIAH1, PPIB, CAB39L, GAN, CUL2, LOC100499484, LOC100287177, MRM2, IGHMBP2, SAMD12,
ZNF763, DOLK, ZNF573, SLC25A48, IFNAR2, SETBP1, GPR75, RAB14, ELOB, FEM1B, MRPL21, COL5A2, MMP10, LOC113230, ATP5MK, RPP30, RPS6KA2, SPRED2, TMED9, AUTS2, ADAMTSL3, NCAPG, FAM110A, POLR2H, ADAM9,
RNF214, SLIT1, PPM1L, ACTA2, PARM1, SESN3, ARPC4, CYCS, HUS1, AP1M2, HOATZ, CYP4V2, EFHD1, CADPS, MIR4505, PTCD2, SYT2, PSMD13, ZBTB11, DNAH7, LOC100652846, IL4I1, DISP3, TIGD7, RPS6KA4,
GPR19, VSTM2B, SPART-AS1, AIDA, NDRG1, PLEKHH1, MIR3529, HSP90AA1, MIR518C, ERICH3, SKAP2, LOC100132273, ENO2, NIT2, IK, PPIL6, TMEM176B, TET2, HIGD2B, BPNT1, LSR, PPP6C, RPS6KB2, SNORD1C, NEDD4,
PSMD6, ZNF35, MEF2A, IQCH, AQP4, PSMD11, MACF1, SHISA6, DALRD3, AK8, STMN2, GBA1, SUMF2, FRAT2, PFAS, BCAP29, WIPF1, GLRA3, UBE2A, ZNF426, WDR89, MTERF1, RRM2, MAGED1, ADAMTS16,
VWA3A, FBH1, MCF2L2, CUL9, YARS2, NRBP1, INSM1, SWT1, CLEC3A, PARVA, KIF20B, MAPKBP1, PLPPR4, MIF, DRC8, PIGV, MIR4709, KCNV1, RIMS2, SCN1B, LOC644554, C1QTNF12, ILF2, FLJ35946, OSBP2,
HSD17B4, CC2D2A, CMYA5, TSPAN12, PLCXD1, TNFRSF25, ANKS3, SLC14A2, DDOST, REL, CEP41, NELFB, CTNND2, MDC1, IFT70B, IQCC, KPNA5, MIR3155A, MTIF2, AREL1, NXF1, DUSP2, TCP11L1, ZNF525, ALKBH3,
CHL1, CACNG6, RBM45, DOCK9, CPED1, RRM1, NRP2, POLE4, FAM174B, NPY2R, DYNC1LI1, TTC7A, ZDHHC5, CSTF2T, ABCC5, KHDRBS1, ZFYVE9, RNF207, TMPO, ZNF655, ZMPSTE24, LYPD6, COMMD6, TMEM43, RNF10,
SLC25A12, TMSB10, LAMC2, FABP3, VPS54, ATP6V1A, RAB28, CAPZA1, NCBP2, H4C16, GJC3, OR9G1, DESI1, PCBD1, PIGX, PSKH2, NECTIN1, MRPS28, ZNF211, TMEM232, SPOUT1, CCL24, FBXO48, PEX7, CDC42EP3,
LOC100506783, NUDT21, MON2, RAB4B-EGLN2, SUCLG2, SURF4, ZNF304, DRAM1, BLOC1S2, PRRG4, LMNTD1, DPPA2, TOP1P2, GATA4, IFT74, LOC100130155, CAMK1, NFE2, ANKMY2, CENPQ, N4BP2L2, ELMOD3, CALM3, HPDL, SNORA9,
RNF123, C1QTNF4, MIR611, KDM4D, ZNF271P, NUDT17, LGR5, DMWD, MIGA2, MIR2110, POLR2D, NDUFA9, TSPAN31, SUOX, GCDH, MDFIC, MIR647, PGLS, SNRPG, HP1BP3, APAF1, TSPYL3, CASD1, NSUN3, GLI4,
GJD2, MRGPRF, KDM1A, ZNF90, KCTD8, CBX8, SLC44A3, MCFD2, CCDC138, DBI, ERICH6B, GPR6, FAM199X, ZKSCAN8, ACTL6A, ZNF613, SLC26A10P, ACCS, PIGG, TRIP4, DPH7, LOC100128191, CYB5D1, C19orf12, FES,
ZNF585A, G0S2, C3orf80, ZMAT4, RTL10, RAB15, PDXDC1, ERCC6L2, FOXD1, CREBL2, SNAI1, VPS45, KLHDC1, SPICE1, CELF4, TMEM17, ARHGEF28, FREM2, PPP4R4, CNPY3, CSTPP1, KIF12, LOC100130557, ASPHD1, TGFBI,
E2F2, IFT81, GPR68, LOC257396, MIS12, VAV3, SFT2D2, RUSC1-AS1, ABCB4, ARSJ, NCBP1, TMPPE, MRPL40, MPZL1, MRAP2, NDUFAF5, MRPS5, COL26A1, PLCL1, STX5, ST8SIA5, SNORD38A, SLC2A13, ARHGEF12, MIR1469,
USP3, KCTD15, CHN2, ZC3HC1, SNX3, GREM2, MIRLET7I, TOE1, TMEM132D, PDCD6, ACP1, WASF2, GPX3, SNAP29, TSEN2, ADCY4, GSDME, ING3, LINC-PINT, MRFAP1L1, GDAP1, HSD11B1L, ADAT2, RBP7, PPP1R12B,
SEPTIN2, SELENOW, ULK3, RTTN, MTERF4, NIP7, GSTO2, TBC1D8B, CNPY4, BPGM, ERC2, STARD10, KCNJ5, OCRL, MIR4707, VDAC1, RECQL, UQCC6, WDR18, TIMM17A, ZBTB10, H2BC5, ATP5PD, PMVK, CNTN2,
ACP5, SPATA7, PLXNA2, CHST4, TRIM28, SLC25A25, EXO1, PTGDR, ARFGEF1, RAVER2, KTN1, DNAH8, TCP1, TENM4, WDR6, U2AF1, DMRT3, MEAF6, RAET1G, CA4, TMC5, STUB1, LOC100131496, SPATS1, UQCRC1,
LUZP1, SLC25A46, ARPIN, COL25A1, CRABP1, XKR6, PELP1, THOC7, OSBPL11, ZNF783, CCR10, SOCS1, GPATCH4, MIR34C, TIMM44, ZNF254, FDX1, PAN2, CCDC63, BMP6, MED18, ERG28, TBL3, SLC43A2, RAP2B,
TRAF5, RPRD2, COX5A, AP5S1, CUZD1, PDE1C, TMEM14A, TUBA1C, RAB6D, RARA, MRPL52, CCDC175, CHSY1, PRKAR1B, NAA25, PICK1, CCDC85B, FTCDNL1, CTDNEP1, EXOSC9, PIAS2, COA6, EPRS1, LINC00466, COX14,
SELENOT, ZNF764, UBE2E2, ZFP37, UNC5B, HMMR, AEN, LY75-CD302, CENPT, ATP5F1C, KCNIP4, LBX2, RAPGEF5, DLL1, PARPBP, TMEM167A, CTAGE1, GALNT6, LIG4, RPSA, NTPCR, TRAPPC9, ZDHHC6, CADM3, TMEM45A,
P4HA3, IRGQ, CENPS, RBM8A, ATP2B4, PKN3, NOP53, CHN1, DNAJC10, LRRC75B, PRKCI, GGA2, KDM4C, LOC285084, FAM91A1, C2orf42, ZYX, FNDC3A, MAP3K7, GATAD1, LOC100130581, TSC1, DCP1A, ZDHHC18, KLHL21,
FOXQ1, PTOV1, TMEM44, SLC22A20P, JMJD1C, SNRPC, EFCAB7, RPS17, RHBDL3, NOP16, B3GALT5-AS1, MIR1292, B4GALT7, UCP1, SNRNP200, FBXO9, RAD21L1, EPHX4, CALB1, ANXA4, GTPBP8, SLIRP, VAT1L, REV1, WFS1,
ADGRG6, R3HDM4, SNORD110, XTBD1, LOC100129518, TOR1A, CCDC126, BROX, UBLCP1, MKI67, COIL, APOL2, ALG11, CMTM7, LOC404266, IRX6, FAM114A2, H2BC3, LOC100505483, IFT38, RAB5IF, NIPA1, CENPE, GNL3L, NEXN,
GINS4, YPEL1, EIF4EBP3, C19orf44, COQ4, MIR200C, PES1, BANK1, ZFP69B, MARK2P9, PAX6, ATAD5, SEPTIN6, CA3, PRPF4, KLLN, RAB38, LOC100133091, LOC729852, NDUFA2, CREB3L4, BOLL, ZBTB37, GPR26, MNAT1,
DSTNP2, SCYL2, CPLANE1, CNTLN, GTPBP4, RPS6KA5, H6PD, SLC5A3, ZMYM5, MEGF11, VSTM2A, LMLN, IGFBP7, KCTD2, NF1, CHAMP1, RBIS, EPB41L3, EIF2S3, MIR4453HG, LHX2, JADE2, TTLL7, GSS, PRIM2,
MBTPS2, TRAPPC13, LRCH3, CPVL, AKAP5, ZNF761, LOC100652739, SLC22A5, PRUNE2, MBD5, COX4I1, ELF3, LOC283481, MIR3175, RASSF3, GPHRB, NAPEPLD, ACP2, SNX29, CHCHD1, RPS7, ADORA2B, ERBB3, PHAX, MAT1A

Set: CHD1 H1-hESC hg19
